# PD226229

Organism: Homo sapiens
Source: Probes & Drugs

Targets (7):
- RORC (RAR related orphan receptor C): biochemical pActivity 5.18
- RAB9A (RAB9A, member RAS oncogene family): biochemical pActivity 6.3
- PHKA2 (phosphorylase kinase regulatory subunit alpha 2): biochemical pActivity 4.75
- MAPT (microtubule associated protein tau): biochemical pActivity 5.05
- PKM (pyruvate kinase M1/2): biochemical pActivity 4.5
- SMN1 (survival of motor neuron 1, telomeric): biochemical pActivity 5.25
- NPC1 (NPC intracellular cholesterol transporter 1): biochemical pActivity 6.0
